Disease: Frontotemporal dementia
Species: Homo sapiens
Database: DisGeNET, all sources
UMLS: C0338451
Class: Disease or Syndrome

Score 0.3 or more (7):
- GRN (granulin precursor)
- MAPT (microtubule associated protein tau)
- PSEN1 (presenilin 1)
- TARDBP (TAR DNA binding protein)
- CHMP2B (charged multivesicular body protein 2B)
- TREM2 (triggering receptor expressed on myeloid cells 2)
- C9orf72 (C9orf72-SMCR8 complex subunit)

Score 0.1 to 0.3 (35):
- FUS (FUS DNA/RNA binding protein)
- VCP (valosin containing protein)
- SQSTM1 (sequestosome 1)
- TBK1 (TANK binding kinase 1)
- UBQLN2 (ubiquilin 2)
- TMEM106B (transmembrane protein 106B)
- CHCHD10 (coiled-coil-helix-coiled-coil-helix domain containing 10)
- HNRNPA1 (heterogeneous nuclear ribonucleoprotein A1)
- DCTN1 (dynactin subunit 1)
- HNRNPA2B1 (heterogeneous nuclear ribonucleoprotein A2/B1)
- PRKAR1B (protein kinase cAMP-dependent type I regulatory subunit beta)
- WASHC5 (WASH complex subunit 5)
- RAB38 (RAB38, member RAS oncogene family)
- BTNL2 (butyrophilin like 2)
- APOE (apolipoprotein E)
- GFRA2 (GDNF family receptor alpha 2)
- HLA-DRB9 (major histocompatibility complex, class II, DR beta 9 (pseudogene))
- IGFALS (insulin like growth factor binding protein acid labile subunit)
- MEF2C (myocyte enhancer factor 2C)
- NDUFS1 (NADH:ubiquinone oxidoreductase core subunit S1)
- NEFL (neurofilament light chain)
- SNCA (synuclein alpha)
- SOD1 (superoxide dismutase 1)
- PLA2G6 (phospholipase A2 group VI)
- ST18 (ST18 C2H2C-type zinc finger transcription factor)
- CEP131 (centrosomal protein 131)
- TNIK (TRAF2 and NCK interacting kinase)
- ZFYVE26 (zinc finger FYVE-type containing 26)
- POFUT3 (protein O-fucosyltransferase 3)
- TEPSIN (TEPSIN adaptor related protein complex 4 accessory protein)
- NDUFAF8 (NADH:ubiquinone oxidoreductase complex assembly factor 8)
- COL28A1 (collagen type XXVIII alpha 1 chain)
- ATP9B (ATPase phospholipid transporting 9B)
- TSBP1-AS1 (TSBP1 and BTNL2 antisense RNA 1)
- LINC01867 (long independently transcribed non-coding RNA 1867)

Score below 0.1, mostly text-mined (277):
PRNP, CSF2, LAMC2, PSEN2, CHI3L1, EIF4G2, PSMD2, OPTN, CFDP1, GEMIN4, APP, ATXN2, TIA1, GTF2H1, PTBP1, KHDRBS1, NUP62, DCTN4, LRRK2, CCNF, CTSD, GRIA3, PFN1, SMUG1, BCHE,
EWSR1, GFAP, MSMB, PCBP2, PSPN, PSPH, RAN, REG1A, STXBP3, RBM8A, RIDA, SRRM2, RBMS3, CHCHD2, PNO1, MAK16, BPIFA2, HNRNPA1P10, ABL1, ACHE, ANPEP, CASP2, CASP3, CLU, FLNC,
GAP43, HNRNPH1, HNRNPH2, LAMP1, LMNA, MMP9, NRGN, PIN1, PSAP, RRM1, SORT1, SFPQ, TAF15, ELP1, RIPK1, CTR9, CHAF1A, TOMM40, TSBP1, SETX, RAB3GAP2, PIK3R4, RMDN1, RMDN3, SYBU,
RMDN2, STH, MIR659, ADA, ADARB1, ALB, APEX1, APOC1, APOD, ATP5F1A, BNIP1, BRCA1, FMNL1, CAMK2A, CBS, CDK1, CDK5, CDK6, CTSC, CEACAM4, CHIT1, CRHR1, CSNK1D, CYP2D6, CYP27A1,
DAPK1, ACE, DCT, DDX3X, DECR1, DLD, DNAH8, DNM2, DNMT1, DPP6, ERBB4, EXT1, EXT2, F11, FMR1, AFF2, GABRB2, GLDC, GNA12, GSK3B, HCRT, HTT, HLA-DRB1, HMBS, HNRNPC,
HRES1, HSPA4, IFNA1, IFNA13, IGF1, CXCL8, IRF7, ITGB2, KIF5A, LAD1, LCN2, LEP, MAOA, MMP2, MT-ND1, CEACAM6, NEFM, NEFH, NFKB2, NONO, NOS2, NPY, NOTCH3, NSF, NUP98,
SERPINF1, PGF, PHF1, SERPINI1, POLD1, MAPK3, MAPK8, PSG1, PSG2, PSG7, PYY, RANBP2, RPS25, RREB1, SRSF3, SRSF4, ST3GAL4, SLC6A3, SLC6A4, SLC18A2, SMARCA1, SNAP25, SST, SYN1, MAP3K7,
TEAD1, TIMP1, TNF, NR2C2, TRP-AGG2-6, TUBA4A, TYRO3, UBE2V1, SUMO1, VEGFA, WNT5A, XPO1, XRCC5, TFPI2, AAAS, PABPN1, PICALM, BAP1, CDC7, SRSF9, NAPG, SUCLA2, CDK5R1, RAB29, HAP1,
MAP3K14, CLDN2, INA, ITM2B, MAP4K4, EIF2AK3, SLC25A27, ADAMTS2, NPEPPS, MATR3, HNRNPDL, GNE, ALYREF, HNRNPR, CALCOCO2, SIGMAR1, SYNCRIP, CARM1, ATG7, SPTLC1, PDLIM5, MASP2, RNPS1, STMN2, TPPP,
CIT, DKK1, UNC13A, KDM1A, SARM1, ZNF629, L3MBTL1, GLCE, SPAG8, CHMP2A, RBMX, SGSM3, UBN1, DCUN1D1, CYCS, TMED9, SLC25A38, ELP2, TDP1, ZNF253, SMURF1, ERGIC1, AARS2, SH3RF1, PTBP2,
CHMP6, SPG11, ZNF436, DNER, RBM45, TTBK2, ZNF569, PTCRA, MFSD8, NEAT1, ZNF763, MCIDAS, FBXW10B, PEDS1, PEDS1-UBE2V1, KMT5A, MIR127, MIR181C, MIR204, MIR206, MIR210, MIR29B1, MIR29B2, PSG8, MIR632,
AAA1, LINC01672
